Organism: Homo sapiens
Source: Harmonizome dataset GO Biological Process Annotations 2015
Set type: biological process

Genes (42):
- IGF1 (insulin like growth factor 1)
- CDH13 (cadherin 13)
- CHP1 (calcineurin like EF-hand protein 1)
- FCER1A (Fc epsilon receptor Ia)
- ADORA3 (adenosine A3 receptor)
- ZAP70 (zeta chain of T cell receptor associated protein kinase 70)
- CCL3 (C-C motif chemokine ligand 3)
- SLA2 (Src like adaptor 2)
- RCAN3 (regulator of calcineurin 3)
- CD8A (CD8 subunit alpha)
- TRAT1 (T cell receptor associated transmembrane adaptor 1)
- CMKLR1 (chemerin chemokine-like receptor 1)
- CHP2 (calcineurin like EF-hand protein 2)
- PTK2B (protein tyrosine kinase 2 beta)
- ATP2B4 (ATPase plasma membrane Ca2+ transporting 4)
- P2RX3 (purinergic receptor P2X 3)
- CD3E (CD3 epsilon subunit of T-cell receptor complex)
- RCAN2 (regulator of calcineurin 2)
- ADA (adenosine deaminase)
- P2RX4 (purinergic receptor P2X 4)
- CMYA5 (cardiomyopathy associated 5)
- CD4 (CD4 molecule)
- RGN (regucalcin)
- P2RX5 (purinergic receptor P2X 5)
- PLEK (pleckstrin)
- DRD4 (dopamine receptor D4)
- NEUROD2 (neuronal differentiation 2)
- GPR143 (G protein-coupled receptor 143)
- SLC9A1 (solute carrier family 9 member A1)
- AKAP6 (A-kinase anchoring protein 6)
- NFAT5 (nuclear factor of activated T cells 5)
- L1CAM (L1 cell adhesion molecule)
- CIB1 (calcium and integrin binding 1)
- ITGAL (integrin subunit alpha L)
- ITPR1 (inositol 1,4,5-trisphosphate receptor type 1)
- P2RX2 (purinergic receptor P2X 2)
- TMBIM4 (transmembrane BAX inhibitor motif containing 4)
- PRNP (prion protein (Kanno blood group))
- RCAN1 (regulator of calcineurin 1)
- LMCD1 (LIM and cysteine rich domains 1)
- SYK (spleen associated tyrosine kinase)
- TREM2 (triggering receptor expressed on myeloid cells 2)

Set: regulation of calcium-mediated signaling
Any process that modulates the frequency, rate or extent of calcium-mediated signaling, the process in which a cell uses calcium ions to convert an extracellular signal into a response. (Gene Ontology, GO_0050848)
Link: http://amigo.geneontology.org/amigo/term/GO:0050848
